Organism: Mus musculus
Source: DIANA-TarBase v9

Targets supported by HITS-CLIP (2):
Nfil3, Tnpo3

microRNA: mmu-miR-6769b-3p
